# neurotransmitter reuptake

Organism: Homo sapiens
Source: Harmonizome dataset GO Biological Process Annotations 2025
Set type: biological process
Association: gene-biological process associations from curated gene annotations
Measurement: association by literature curation

Genes (9):
- SLC18A2 (solute carrier family 18 member A2)
- SLC22A1 (solute carrier family 22 member 1)
- SLC18A3 (solute carrier family 18 member A3)
- SLC18A1 (solute carrier family 18 member A1)
- SLC29A4 (solute carrier family 29 member 4)
- SLC6A4 (solute carrier family 6 member 4)
- SLC22A3 (solute carrier family 22 member 3)
- SLC22A2 (solute carrier family 22 member 2)
- SLC18B1 (solute carrier family 18 member B1)

Link: http://amigo.geneontology.org/amigo/term/GO:0098810
